abnormal gastrulation
Xenopus laevis, Xenbase phenotype annotations

Abnormal gastrulation.

Identifier: XPO:0103444

Genes whose perturbation gives this phenotype (59):
- hhex.L (hematopoietically expressed homeobox L homeolog): transgenesis PMID:10804173
- pkdcc.L (protein kinase domain containing, cytoplasmic, gene 1 L homeolog): morpholino injection PMID:26270962; mRNA injection PMID:27209239; morpholino injection PMID:27209239
- dvl2.L (dishevelled segment polarity protein 2 L homeolog): mRNA injection PMID:18981481
- ctdspl.S (CTD small phosphatase like S homeolog): morpholino injection PMID:26013826
- ctdspl.L (CTD small phosphatase like L homeolog): morpholino injection PMID:26013826
- pkdcc.2.L (protein kinase domain containing, cytoplasmic L homeolog): morpholino injection PMID:26270962
- clk1.L (CDC like kinase 1 L homeolog): morpholino injection PMID:33230114
- sdc4.L (syndecan 4 L homeolog): morpholino injection PMID:27235146
- smurf2.S (SMAD specific E3 ubiquitin protein ligase 2 S homeolog): mRNA injection PMID:22674516; morpholino injection PMID:22674516
- prdm13.S (PR domain containing 13 S homeolog): mRNA injection PMID:24370451
- dvl2.S (dishevelled segment polarity protein 2 S homeolog): mRNA injection PMID:18981481
- smurf2.L (SMAD specific E3 ubiquitin protein ligase 2 L homeolog): mRNA injection PMID:22674516; morpholino injection PMID:22674516
- rock2.S (Rho-associated, coiled-coil containing protein kinase 2 S homeolog): mRNA injection PMID:25480917
- sfrp5.L (secreted frizzled-related protein 5 L homeolog): mRNA injection PMID:18981481
- cdh3.L (cadherin 3 L homeolog): morpholino injection PMID:22328523
- rspo2.S (R-spondin 2 S homeolog): mRNA injection PMID:33149137
- zic3.S (Zic family member 3 S homeolog): morpholino injection PMID:22285814
- h3c8.S (H3 clustered histone 8 S homeolog): morpholino injection PMID:22813747
- pou5f3.S (POU class 5 homeobox 3, gene 1 S homeolog): mRNA injection PMID:16860542
- pcdh8.L (protocadherin 8 L homeolog): mRNA injection PMID:22328523
- zic3.L (Zic family member 3 L homeolog): morpholino injection PMID:22285814
- pou5f3.3.L (POU class 5 homeobox 3, gene 3 L homeolog): mRNA injection PMID:16860542
- tmem79.L (transmembrane protein 79 L homeolog): morpholino injection PMID:32924931
- hira.S (histone cell cycle regulator S homeolog): morpholino injection PMID:22813747
- igf1.S (insulin like growth factor 1 S homeolog): mRNA injection PMID:16169711
- nog.S (noggin S homeolog): mRNA injection PMID:23824657
- rab7a.L (RAB7A, member RAS oncogene family L homeolog): morpholino injection PMID:34096568
- tbxt.S (T-box transcription factor T S homeolog): mRNA injection PMID:22813747
- tbxt.L (T-box transcription factor Tr L homeolog): mRNA injection PMID:22813747
- otx2.S (orthodenticle homeobox 2 S homeolog): mRNA injection PMID:16169711
- hira.L (histone cell cycle regulator L homeolog): morpholino injection PMID:22813747
- wnt11b.L (wingless-type MMTV integration site family, member 11B L homeolog): morpholino injection PMID:18981481
- pou5f3.2.S (POU class 5 homeobox 3, gene 2 S homeolog): mRNA injection PMID:22957893; mRNA injection PMID:16860542
- sfrp5.S (secreted frizzled-related protein 5 S homeolog): mRNA injection PMID:18981481
- pkdcc.S (protein kinase domain containing, cytoplasmic, gene 1 S homeolog): morpholino injection PMID:26270962; mRNA injection PMID:27209239; morpholino injection PMID:27209239
- pcdh8.S (protocadherin 8 S homeolog): mRNA injection PMID:22328523
- lhx1.L (LIM homeobox 1 L homeolog): morpholino injection PMID:21215263
- nog.L (noggin L homeolog): mRNA injection PMID:23824657
- ccdc88c.L (coiled-coil domain containing 88C L homeolog): mRNA injection PMID:16026968
- rspo2.L (R-spondin 2 L homeolog): mRNA injection PMID:33149137
- pkdcc.2.S (protein kinase domain containing, cytoplasmic S homeolog): morpholino injection PMID:26270962
- fus.S (FUS RNA binding protein S homeolog): morpholino injection PMID:22713872
- gpr4l.L (G protein-coupled receptor 4 like gene 1 L homeolog): mRNA injection PMID:15930112
- abl2.L (ABL proto-oncogene 2, non-receptor tyrosine kinase L homeolog): mRNA injection PMID:22305799; morpholino injection PMID:22305799
- pou5f3.3.S (POU class 5 homeobox 3, gene 3 S homeolog): mRNA injection PMID:16860542
- chaf1a.S (chromatin assembly factor 1 subunit A S homeolog): morpholino injection PMID:22813747
- otx2.L (orthodenticle homeobox 2 L homeolog): mRNA injection PMID:16169711
- igf1.L (insulin like growth factor 1 L homeolog): mRNA injection PMID:16169711
- prdm13.L (PR domain containing 13 L homeolog): mRNA injection PMID:24370451
- chaf1a.L (chromatin assembly factor 1 subunit A L homeolog): morpholino injection PMID:22813747
- pou5f3.2.L (POU class 5 homeobox 3, gene 2 L homeolog): mRNA injection PMID:22957893; mRNA injection PMID:16860542
- cdh3.S (cadherin 3 S homeolog): morpholino injection PMID:22328523
- sdc4.S (syndecan 4 S homeolog): morpholino injection PMID:27235146
- lhx1.S (LIM homeobox 1 S homeolog): morpholino injection PMID:21215263
- rock2.L (Rho-associated, coiled-coil containing protein kinase 2 L homeolog): mRNA injection PMID:25480917
- abl2.S (ABL proto-oncogene 2, non-receptor tyrosine kinase S homeolog): mRNA injection PMID:22305799; morpholino injection PMID:22305799
- pou5f3.L (POU class 5 homeobox 3, gene 1 L homeolog): mRNA injection PMID:16860542
- tmem79.S (transmembrane protein 79 S homeolog): morpholino injection PMID:32924931
- ccdc88c.S (coiled-coil domain containing 88C S homeolog): mRNA injection PMID:16026968
